spinal neurofibromatosis
Danio rerio, Alliance of Genome Resources disease annotations

A neurofibromatosis 1 characterized by bilateral neurofibromas of all spinal roots.

Identifier: DOID:0070482
Synonyms: familial spinal neurofibromatosis; FNSF; FSNF; SNF; SPINAL NEUROFIBROMAS
Parent terms: is a neurofibromatosis 1
Evidence codes: IEA electronic annotation

Associated genes (2):
- nf1a (neurofibromin 1a): implicated via orthology, IEA based on NF1 (Hsa)
- nf1b (neurofibromin 1b): implicated via orthology, IEA based on NF1 (Hsa)
